EEF1A1 (Homo sapiens): relations recorded in curated interaction databases (part 1 of 2)

EEF1A1 interacts with ABCC1 (BioGRID) [PMID 22188235]; ABCC2 (BioGRID) [PMID 22939629]; ABCF2 (BioGRID) [PMID 35831314]; ABTB2 (BioGRID/HPRD) [PMID 18459963]; ACAT1 (BioGRID) [PMID 26344197]; ACE2 (BioGRID) [PMID 36584595]; ACTA1 (IntAct) [PMID 25862498]; ACTB (BioGRID/HPRD) [PMID 11854414, 26344197, 31536960]; ACTG1 (BioGRID) [PMID 26344197]; ADAR (BioGRID) [PMID 32433965]; ADARB1 (BioGRID) [PMID 32433965]; ADRB2 (BioGRID) [PMID 23798571]; ADRM1 (BioGRID) [PMID 27114451]; ADSS2 (BioGRID) [PMID 27684187]; AGO1 (IntAct) [PMID 17932509]; AGO2 (IntAct) [PMID 17932509]; AGO3 (IntAct/BioGRID) [PMID 19167051]; AGO4 (IntAct) [PMID 19167051]; AGR2 (BioGRID) [PMID 30575818]; AHCY (IntAct) [PMID 28877994]; AHNAK (BioGRID) [PMID 26344197]; AHSA1 (BioGRID) [PMID 26693507]; AICDA (BioGRID) [PMID 23277564]; AK6 (HPRD) [PMID 16169070]; ALKBH3 (BioGRID) [PMID 25944111].
EEF1A1 interacts with ALPL (BioGRID) [PMID 16014383]; AMFR (BioGRID) [PMID 21343306]; ANG (IntAct) [PMID 28777577]; ANKRD24 (IntAct/BioGRID) [PMID 16169070]; ANKRD55 (BioGRID) [PMID 31620119]; ANXA2 (BioGRID) [PMID 35831314]; ANXA7 (IntAct/BioGRID) [PMID 21900206]; AP2M1 (BioGRID) [PMID 19380743]; APEX1 (BIND/IntAct) [PMID 15674341, 20808282]; APLP1 (BIND/BioGRID) [PMID 15383276]; AQP2 (BioGRID) [PMID 28931009]; ARAF (BioGRID) [PMID 29777862]; ARHGAP1 (BioGRID) [PMID 35831314]; ARHGAP24 (BioGRID) [PMID 36168627]; ARIH2 (IntAct/BioGRID/HPRD) [PMID 16169070]; ARMC5 (BioGRID) [PMID 35687106]; ARRB2 (IntAct/BioGRID) [PMID 17620599]; ASXL1 (BioGRID) [PMID 36180891]; ASXL2 (BioGRID) [PMID 36180891]; ASXL3 (BioGRID) [PMID 36180891]; ATF1 (BioGRID) [PMID 22939629, 25192599]; ATF2 (BIND) [PMID 15546613]; ATOH1 (BioGRID) [PMID 27542412]; ATP5F1A (BioGRID) [PMID 31536960]; ATP5F1B (BioGRID) [PMID 26344197, 35831314].
EEF1A1 interacts with AURKA (BioGRID) [PMID 23443559]; AXIN1 (IntAct/BioGRID/HPRD) [PMID 16169070]; BAP1 (BioGRID) [PMID 35446349]; BBS1 (IntAct/BioGRID) [PMID 18000879]; BBS2 (IntAct/BioGRID) [PMID 18000879]; BBS4 (IntAct/BioGRID) [PMID 18000879]; BCL2L1 (BioGRID) [PMID 27684187]; BIRC3 (BioGRID) [PMID 30948266]; BMI1 (IntAct) [PMID 34316702]; BMPR1A (BioGRID) [PMID 27684187]; BOD1 (IntAct) [PMID 32814053]; BRD4 (BioGRID) [PMID 32416067]; BRD7 (BioGRID) [PMID 30940648]; BRMS1 (IntAct/BioGRID/HPRD) [PMID 16169070]; BTBD2 (IntAct/BioGRID/HPRD) [PMID 16169070]; BTF3 (BioGRID) [PMID 33644029]; BTRC (BioGRID) [PMID 36199071]; C4A (HPRD) [PMID 10851272]; C4B (HPRD) [PMID 10851272]; C4B_2 (HPRD) [PMID 10851272]; C8A (BioGRID) [PMID 33961781]; CACYBP (BioGRID) [PMID 35831314]; CAD (BioGRID) [PMID 26344197]; CAND1 (IntAct/BioGRID) [PMID 21145461]; CAP1 (BioGRID) [PMID 35831314].
EEF1A1 interacts with CAPZB (BioGRID) [PMID 35271311]; CARS1 (IntAct/BioGRID) [PMID 28514442, 33961781]; CASP2 (IntAct/BioGRID) [PMID 21900206]; CBL (BioGRID) [PMID 15107835]; CBS (BioGRID) [PMID 26344197]; CCAR2 (BioGRID) [PMID 22939629]; CCAT1 (BioGRID) [PMID 34431227]; CCDC191 (IntAct/BioGRID) [PMID 30021884]; CCDC8 (BioGRID) [PMID 24711643]; CCL18 (IntAct/BioGRID/HPRD) [PMID 16169070]; CCL22 (IntAct/BioGRID) [PMID 28514442]; CCND1 (BioGRID) [PMID 21654808]; CCNF (BioGRID) [PMID 36114006]; CCNO (HPRD) [PMID 15231747]; CCR1 (BioGRID) [PMID 33961781]; CD81 (BioGRID) [PMID 23463506]; CDC25A (IntAct/BioGRID) [PMID 21988832]; CDC37 (BioGRID) [PMID 24189400]; CDC5L (IntAct/BioGRID) [PMID 20467437, 35831314]; CDC73 (BioGRID) [PMID 27462432]; CDCA5 (BioGRID) [PMID 31010829]; CDCA8 (BioGRID) [PMID 35271311]; CDH1 (BioGRID) [PMID 25468996]; CDK2 (BioGRID) [PMID 21319273]; CDK7 (BioGRID) [PMID 36042349].
EEF1A1 interacts with CDK9 (BioGRID) [PMID 26209609, 27684187]; CDKN1A (IntAct/BioGRID) [PMID 21900206]; CEP250 (BioGRID) [PMID 23443559]; CFL1 (BioGRID) [PMID 35831314]; CFTR (IntAct) [PMID 31324722]; CHD3 (BioGRID) [PMID 28977666]; CHD4 (BioGRID) [PMID 28977666]; CIC (BioGRID) [PMID 29844126]; CKS2 (IntAct/BioGRID/HPRD) [PMID 16169070]; CLIC6 (IntAct) [PMID 35914814]; COPS5 (IntAct/BioGRID) [PMID 21145461]; COX17 (IntAct/BioGRID/HPRD) [PMID 16169070]; CPOX (BioGRID) [PMID 35831314]; CRADD (IntAct/BioGRID/HPRD) [PMID 16169070]; CRCT1 (IntAct/BioGRID/HPRD) [PMID 16169070]; CREBBP (BioGRID) [PMID 32238831]; CRK (BioGRID) [PMID 19380743]; CRY1 (BioGRID) [PMID 25756610]; CRY2 (BioGRID) [PMID 25756610]; CSAG1 (IntAct) [PMID 32761762]; CSAG2 (IntAct) [PMID 32761762]; CSAG3 (IntAct) [PMID 32761762]; CSRP2 (HPRD) [PMID 11672422]; CTBP1 (IntAct) [PMID 31041561]; CTIF (BioGRID) [PMID 33783327].
EEF1A1 interacts with CTNNA1 (BioGRID) [PMID 35831314]; CTNNB1 (BIND) [PMID 15735679]; CTSD (BioGRID) [PMID 35831314]; CTTN (IntAct/BioGRID) [PMID 28877994, 35831314]; CUL1 (IntAct/BioGRID) [PMID 21145461]; CUL2 (IntAct/BioGRID) [PMID 21145461]; CUL3 (IntAct/BioGRID) [PMID 21145461, 35563538]; CUL4A (IntAct/BioGRID) [PMID 21145461, 25423367]; CUL4B (BioGRID) [PMID 28225217]; CUL5 (IntAct/BioGRID) [PMID 21145461]; CUL7 (BioGRID) [PMID 24711643]; DARS1 (BioGRID/HPRD) [PMID 7806521]; DCTN1 (BioGRID) [PMID 33783327]; DCUN1D1 (IntAct/BioGRID) [PMID 21145461]; DDB1 (BioGRID) [PMID 35831314]; DDI2 (BioGRID) [PMID 27114451]; DDX1 (BioGRID) [PMID 22939629, 26344197]; DDX17 (BioGRID) [PMID 26344197]; DDX23 (BioGRID) [PMID 35831314]; DDX5 (BIND) [PMID 15660129]; DIABLO (IntAct/BioGRID) [PMID 21900206]; DLEU1 (IntAct/BioGRID/HPRD) [PMID 16169070]; DNMT1 (IntAct/BioGRID) [PMID 21653829]; DSP (BioGRID) [PMID 35831314]; DUSP7 (IntAct/BioGRID) [PMID 21900206].
EEF1A1 interacts with DUT (BioGRID) [PMID 26344197]; DYNLL1 (IntAct/BioGRID/HPRD) [PMID 16169070]; DYRK2 (IntAct) [PMID 32707033]; DYSF (IntAct/BioGRID) [PMID 23414517]; E2F1 (BIND) [PMID 11799066, 11799067]; E2F3 (IntAct) [PMID 22157815]; E2F4 (BIND) [PMID 11799066, 11799067, 15525513, 15782160]; ECPAS (BioGRID) [PMID 26344197]; EEF1A2 (IntAct/BioGRID) [PMID 28514442, 33961781]; EEF1AKMT1 (IntAct/BioGRID) [PMID 28514442, 33961781]; EEF1B2 (IntAct/BioGRID/HPRD) [PMID 2556394, 3169261, 10094407, 22939629, 25862498, 26344197 and 2 more]; EEF1D (IntAct/BioGRID/HPRD) [PMID 2556394, 3169261, 10094407, 26344197, 28514442, 33961781]; EEF1G (IntAct/BioGRID/HPRD) [PMID 3169261, 10094407, 12840015, 22939629, 26186194, 26344197 and 4 more]; EEF2 (IntAct/BioGRID) [PMID 20808282, 22939629, 26344197, 35831314]; EFTUD2 (BioGRID) [PMID 22939629, 26344197, 28515276, 35831314]; EGFR (IntAct/BioGRID) [PMID 15657067, 23956138]; EIF3F (IntAct/BioGRID/HPRD) [PMID 16169070, 31527668]; EIF3H (BioGRID) [PMID 32269044]; EIF4A1 (BioGRID) [PMID 22939629]; EIF4A3 (BioGRID) [PMID 23084401]; ENO2 (BioGRID) [PMID 26344197]; ENO3 (BioGRID) [PMID 22939629, 26344197]; EP300 (BIND/IntAct/BioGRID) [PMID 11314031, 20808282]; ERP27 (BioGRID) [PMID 33961781]; ESR2 (IntAct/BioGRID) [PMID 21951318, 29509190].
EEF1A1 interacts with ESRRB (BioGRID) [PMID 24189400]; EXOSC4 (BIND/IntAct/BioGRID/HPRD) [PMID 15231747]; EZH2 (BioGRID) [PMID 36517590]; FAF1 (BioGRID) [PMID 28443643]; FAM98B (BioGRID) [PMID 26344197]; FAS (IntAct/BioGRID/HPRD) [PMID 16169070]; FASTKD3 (IntAct) [PMID 20869947]; FBL (BioGRID) [PMID 22939629]; FBP1 (BioGRID) [PMID 32041737]; FBXO6 (BioGRID) [PMID 22268729]; FGD5 (BioGRID) [PMID 33762435]; FHL2 (IntAct/BioGRID) [PMID 28514442, 33961781]; FLNA (BioGRID) [PMID 35831314]; FLNB (BioGRID) [PMID 35831314]; FN1 (BioGRID) [PMID 19738201]; FNDC3A (BioGRID) [PMID 32963011]; FOLR1 (BioGRID) [PMID 34185411]; FUS (BioGRID) [PMID 22939629, 25192599]; GABARAP (IntAct) [PMID 20562859]; GABARAPL1 (IntAct) [PMID 20562859]; GABARAPL2 (IntAct) [PMID 20562859]; GABRA1 (BioGRID) [PMID 36030824]; GADD45A (IntAct/BioGRID) [PMID 15644315, 15899854, 21900206]; GADD45G (BIND/IntAct/BioGRID/HPRD) [PMID 15383276, 21900206]; GAPDH (BioGRID/HPRD) [PMID 17027006, 22863883, 22939629, 26344197].
EEF1A1 interacts with GART (BioGRID) [PMID 26344197, 35831314]; GFM1 (HPRD) [PMID 2556394]; GFUS (BioGRID) [PMID 26344197]; GJA1 (BioGRID) [PMID 35391932]; GLDC (BioGRID) [PMID 34244482]; GMPPB (BioGRID) [PMID 26344197]; GORASP2 (BioGRID) [PMID 22939629, 26344197]; GPX7 (BioGRID) [PMID 23123197]; GRB2 (IntAct) [PMID 12577067]; GRK5 (BioGRID) [PMID 22952844]; GRN (IntAct) [PMID 26370502]; GSK3B (IntAct/BioGRID) [PMID 21900206, 30711629]; GTF2I (BioGRID) [PMID 22939629]; GUSBP1 (IntAct) [PMID 16169070]; H1-5 (IntAct/BioGRID) [PMID 30021884]; H2AC12 (IntAct/BioGRID) [PMID 30021884]; H2AC4 (IntAct/BioGRID) [PMID 30021884]; H2AC7 (BioGRID) [PMID 22939629]; H2AC8 (IntAct/BioGRID) [PMID 30021884]; H2AX (BioGRID) [PMID 18406329]; H3C1 (BioGRID) [PMID 26527279]; H3C10 (BioGRID) [PMID 26527279]; H3C11 (BioGRID) [PMID 26527279]; H3C12 (BioGRID) [PMID 26527279]; H3C2 (BioGRID) [PMID 26527279].
EEF1A1 interacts with H3C3 (BioGRID) [PMID 26527279]; H3C4 (BioGRID) [PMID 26527279]; H3C6 (BioGRID) [PMID 26527279]; H3C7 (BioGRID) [PMID 26527279]; H3C8 (BioGRID) [PMID 26527279]; H4C1 (BIND) [PMID 15688035]; H4C11 (BIND) [PMID 15688035]; H4C12 (BIND) [PMID 15688035]; H4C13 (BIND) [PMID 15688035]; H4C14 (BIND) [PMID 15688035]; H4C15 (BIND) [PMID 15688035]; H4C16 (BIND) [PMID 15688035]; H4C2 (BIND) [PMID 15688035]; H4C3 (BIND) [PMID 15688035]; H4C4 (BIND) [PMID 15688035]; H4C5 (BIND) [PMID 15688035]; H4C6 (BIND) [PMID 15688035]; H4C8 (BIND) [PMID 15688035]; H4C9 (BIND) [PMID 15688035]; HARS1 (BioGRID) [PMID 35831314]; HCFC1 (BioGRID) [PMID 35831314]; HDAC1 (BIND) [PMID 15674334]; HDAC2 (BioGRID) [PMID 30737378]; HDAC4 (BioGRID) [PMID 27684187]; HDAC6 (BioGRID) [PMID 26643866, 35676659].
EEF1A1 interacts with HDLBP (BioGRID) [PMID 36244648]; HEXIM1 (BioGRID) [PMID 29845934]; HK1 (IntAct/BioGRID) [PMID 30021884]; HMG20B (HPRD) [PMID 2556394]; HNRNPA1 (BioGRID) [PMID 25324306, 26344197]; HNRNPA3 (BioGRID) [PMID 35831314]; HNRNPDL (BioGRID) [PMID 22939629]; HNRNPF (BioGRID) [PMID 35831314]; HNRNPH1 (BioGRID) [PMID 35831314]; HNRNPK (BioGRID) [PMID 22939629]; HNRNPL (BioGRID) [PMID 22939629]; HNRNPM (BioGRID) [PMID 35831314]; HNRNPR (IntAct) [PMID 20808282]; HNRNPU (BioGRID/HPRD) [PMID 12840015, 35831314]; HNRNPUL1 (BioGRID) [PMID 22939629]; HOXA1 (IntAct/BioGRID) [PMID 21653829]; HSD17B10 (BioGRID) [PMID 26344197]; HSF1 (BioGRID) [PMID 36339263]; HSP90AA1 (BioGRID) [PMID 18172692]; HSPA1A (IntAct/BioGRID) [PMID 20808282, 22939629, 32687490, 35831314]; HSPA1B (IntAct/BioGRID) [PMID 20808282, 22939629, 32687490, 35831314]; HSPA2 (BioGRID) [PMID 22939629]; HSPA5 (BioGRID/HPRD) [PMID 12840015, 31536960, 35831314, 36042349]; HSPA7 (BioGRID) [PMID 22939629, 32687490, 35831314]; HSPA8 (BioGRID) [PMID 18172692, 25864199, 27684187, 32687490, 35831314].
EEF1A1 interacts with HSPA9 (BioGRID) [PMID 26344197, 31536960, 35831314]; HSPB1 (BioGRID) [PMID 26344197, 35831314]; HSPB2 (IntAct/BioGRID) [PMID 26465331]; HSPD1 (BioGRID) [PMID 35831314]; HSPE1 (IntAct/BioGRID/HPRD) [PMID 16169070]; HTR1A (BioGRID) [PMID 35199941]; HTRA2 (BioGRID) [PMID 17266347]; HYPK (BioGRID) [PMID 23272104]; IGF1R (BioGRID) [PMID 27684187]; IKBKG (IntAct/BioGRID) [PMID 20211142]; IKZF1 (BioGRID) [PMID 35583604]; IKZF3 (BioGRID) [PMID 35583604]; ILF2 (IntAct/BioGRID) [PMID 20808282, 22939629]; ILF3 (IntAct/BioGRID) [PMID 20808282, 22751105]; IMMT (IntAct/BioGRID) [PMID 21900206]; INPPL1 (BioGRID) [PMID 19380743]; INS (BioGRID) [PMID 32457219]; INSIG1 (BioGRID) [PMID 32322062]; INSIG2 (BioGRID) [PMID 32322062]; IQCB1 (IntAct/BioGRID) [PMID 21565611]; ITFG1 (BioGRID) [PMID 25437307]; ITGA4 (BioGRID) [PMID 22623428]; ITGB1BP1 (IntAct/BioGRID) [PMID 21900206]; ITSN1 (IntAct/BioGRID/HPRD) [PMID 16169070]; JDP2 (IntAct) [PMID 18671972].
EEF1A1 interacts with JUN (BIND/IntAct) [PMID 15546613, 25609649]; JUP (BioGRID) [PMID 27684187]; KARS1 (BioGRID) [PMID 35831314]; KAT6A (BioGRID) [PMID 36180891]; KCNE3 (IntAct/BioGRID) [PMID 21900206]; KCTD10 (BioGRID) [PMID 31280863]; KDM5A (BIND) [PMID 15949438]; KIF1B (IntAct/BioGRID/HPRD) [PMID 16169070]; KISS1R (IntAct) [PMID 18772143]; KMT5C (BioGRID) [PMID 19486527]; KPNA5 (IntAct) [PMID 22810585]; KRAS (IntAct/BioGRID) [PMID 21900206, 27684187]; KRT17 (BioGRID) [PMID 29859926]; LAMA4 (IntAct/BioGRID/HPRD) [PMID 16169070]; LAMTOR1 (IntAct/BioGRID/HPRD) [PMID 16169070]; LAMTOR5 (IntAct/BioGRID/HPRD) [PMID 16169070, 23414517]; LARP7 (BioGRID) [PMID 26725010, 29845934]; LARS1 (BioGRID) [PMID 27684187]; LGALS9 (BioGRID) [PMID 31995728]; LGR4 (BioGRID) [PMID 24639526]; LIG4 (BioGRID) [PMID 22990118]; LRRC31 (BioGRID) [PMID 33005030]; LRRK2 (BioGRID) [PMID 19559761]; LSM3 (IntAct/BioGRID/HPRD) [PMID 16169070]; LUCAT1 (BioGRID) [PMID 30690837].
EEF1A1 interacts with LY86 (BioGRID) [PMID 33961781]; MAD2L1BP (IntAct/BioGRID/HPRD) [PMID 16169070]; MAD2L2 (BioGRID) [PMID 30154076]; MAGEA1 (IntAct/BioGRID) [PMID 26186194, 28514442, 33961781]; MAGEA3 (BioGRID) [PMID 31267705]; MAGED2 (IntAct/HPRD) [PMID 16169070]; MAGOH (BioGRID) [PMID 23084401]; MAP1B (BioGRID) [PMID 35777956]; MAP1LC3A (IntAct) [PMID 20562859]; MAP1LC3B (IntAct) [PMID 20562859]; MAP3K14 (IntAct/BioGRID) [PMID 21900206]; MAPK13 (IntAct) [PMID 19135240]; MAPK14 (IntAct/BioGRID) [PMID 18230642, 18624398, 31980649]; MAPT (IntAct) [PMID 26269332, 26402096, 35063084]; MARCKS (BioGRID) [PMID 35831314]; MAT1A (BioGRID) [PMID 26344197]; MATR3 (BioGRID/HPRD) [PMID 12840015, 35831314]; MAU2 (BioGRID) [PMID 31010829]; MCM2 (IntAct/BioGRID) [PMID 20808282, 25963833]; MCM3 (IntAct) [PMID 20808282]; MCM4 (IntAct) [PMID 20808282]; MCM5 (IntAct/BioGRID) [PMID 20808282, 25963833]; MCM6 (IntAct) [PMID 20808282]; MCM7 (IntAct) [PMID 20808282]; MDM2 (IntAct/BioGRID) [PMID 17373842, 23260144, 35585048].
EEF1A1 interacts with MED1 (BIND) [PMID 15989967]; MED10 (IntAct) [PMID 15175163]; MED19 (IntAct) [PMID 15175163]; MED21 (BIND) [PMID 15989967]; MED29 (IntAct) [PMID 15175163]; MED9 (IntAct) [PMID 15175163]; MEPCE (BioGRID) [PMID 29845934]; METTL14 (IntAct/BioGRID) [PMID 29507755]; METTL3 (IntAct/BioGRID) [PMID 29507755]; MEX3C (IntAct/BioGRID) [PMID 22863774, 26471122]; MGMT (BioGRID) [PMID 16226712]; MICALL2 (BioGRID) [PMID 36307841]; MID1 (BioGRID) [PMID 18172692]; MITD1 (IntAct/BioGRID) [PMID 30021884]; MITF (BIND) [PMID 15716956]; MLLT3 (IntAct/BioGRID/HPRD) [PMID 16169070]; MLLT6 (BioGRID) [PMID 33961781]; MME (IntAct/BioGRID) [PMID 17342744]; MNAT1 (IntAct/BioGRID/HPRD) [PMID 16169070]; MORF4L1 (IntAct) [PMID 20808282]; MORF4L2 (IntAct) [PMID 20808282]; MOV10 (BioGRID) [PMID 22658674]; MRE11 (IntAct) [PMID 20808282]; MRM1 (IntAct/BioGRID) [PMID 21900206]; MRPL14 (BioGRID) [PMID 22939629].
EEF1A1 interacts with MRPL42 (IntAct/BioGRID/HPRD) [PMID 16169070, 33961781]; MRPS31 (HPRD) [PMID 16169070]; MRPS7 (BioGRID) [PMID 22939629]; MSH2 (BioGRID) [PMID 35831314]; MT-RNR2 (HPRD) [PMID 16583711]; MTDH (BioGRID) [PMID 22199357]; MTF1 (BioGRID) [PMID 28416769]; MTRNR2L1 (BioGRID) [PMID 16583711]; MYBBP1A (BioGRID) [PMID 22939629]; MYC (BIND/BioGRID) [PMID 15856024, 35013218]; MYCN (BioGRID) [PMID 35013218]; MYOC (BioGRID/HPRD) [PMID 16289162]; MYSM1 (BioGRID) [PMID 17707232]; NAA10 (IntAct) [PMID 15496142]; NAA15 (IntAct) [PMID 15496142]; NABP2 (BioGRID) [PMID 22939629]; NAPA (IntAct) [PMID 28877994]; NAPG (IntAct) [PMID 28877994]; NAPRT (BioGRID) [PMID 26344197]; NCAPD3 (IntAct) [PMID 29028794]; NDN (BioGRID) [PMID 32529326]; NEDD8 (IntAct/BioGRID) [PMID 18274552, 21145461]; NEK2 (BioGRID) [PMID 29863498]; NEK4 (IntAct/BioGRID) [PMID 25798074]; NELL1 (IntAct) [PMID 21723284].
EEF1A1 interacts with NEU1 (IntAct/BioGRID/HPRD) [PMID 16169070]; NFKB1 (IntAct) [PMID 25609649]; NIFK (BioGRID) [PMID 22939629]; NIPBL (BioGRID) [PMID 31010829]; NLGN3 (IntAct/BioGRID) [PMID 25464930]; NMRAL1 (BioGRID) [PMID 31796584]; NOP56 (BioGRID) [PMID 12777385, 22939629]; NPM1 (BioGRID) [PMID 23402259]; NR2C2 (BioGRID) [PMID 30463901]; NR4A1 (BioGRID) [PMID 19321449]; NRAS (IntAct/BioGRID) [PMID 18230642, 18624398]; NREP (IntAct/BioGRID) [PMID 21900206]; NTRK1 (BioGRID) [PMID 25921289]; NUCKS1 (BioGRID) [PMID 35831314]; NUDCD2 (BioGRID) [PMID 32665550]; NUP214 (BioGRID) [PMID 22939629]; NXF1 (BioGRID) [PMID 22658674, 35271311]; OBSL1 (BioGRID) [PMID 24711643]; OGT (BioGRID) [PMID 32994395]; ORC2 (IntAct) [PMID 20808282]; ORMDL3 (IntAct/BioGRID/HPRD) [PMID 16169070]; OTUB2 (BioGRID) [PMID 30662561]; PABPC1 (BioGRID) [PMID 22939629, 26344197]; PABPC3 (BioGRID) [PMID 26344197]; PABPC4 (BioGRID/HPRD) [PMID 15383276, 26344197].
EEF1A1 interacts with PAEP (IntAct/BioGRID/HPRD) [PMID 16169070]; PAFAH1B3 (IntAct/BioGRID/HPRD) [PMID 16169070]; PAGE4 (BioGRID) [PMID 32698014]; PAPSS1 (IntAct/BioGRID/HPRD) [PMID 16169070]; PASK (IntAct) [PMID 21418524]; PAX3 (BIND) [PMID 15688035]; PBDC1 (IntAct/BioGRID) [PMID 26186194, 28514442, 33961781]; PCBP1 (BioGRID) [PMID 27684187]; PCBP2 (BioGRID) [PMID 22939629]; PCDHA4 (IntAct/BioGRID/HPRD) [PMID 16169070]; PCNA (IntAct/BioGRID) [PMID 20849852, 26030842]; PDHB (BioGRID) [PMID 26344197]; PDS5A (BioGRID) [PMID 31010829]; PFKL (BioGRID/HPRD) [PMID 12840015, 35831314]; PFKM (BioGRID) [PMID 26344197]; PFKP (BioGRID) [PMID 22863883, 26344197]; PFN2 (IntAct/BioGRID/HPRD) [PMID 16169070]; PGK1 (BioGRID) [PMID 26344197]; PHAX (BioGRID) [PMID 35271311]; PHB1 (BioGRID) [PMID 27025967]; PHGDH (IntAct/BioGRID) [PMID 22939629, 28877994, 36147463]; PHYHIP (IntAct/BioGRID/HPRD) [PMID 16169070]; PICALM (BioGRID) [PMID 22939629, 26344197]; PIK3CA (BioGRID) [PMID 27684187]; PIK3R2 (BioGRID) [PMID 19380743].
EEF1A1 interacts with PINK1 (BioGRID) [PMID 31300519]; PKM (BioGRID) [PMID 26344197]; PKN2 (IntAct/BioGRID) [PMID 21900206]; PLAUR (IntAct/BioGRID/HPRD) [PMID 16169070]; PLCG1 (IntAct/BioGRID/HPRD) [PMID 11886851, 12898421, 17936057]; PLEC (BioGRID) [PMID 35831314]; PLEKHA4 (BioGRID) [PMID 31091453]; PLEKHA7 (IntAct) [PMID 28877994]; PLIN3 (BioGRID) [PMID 26344197]; POLE2 (IntAct/BioGRID/HPRD) [PMID 16169070]; POLR1A (BioGRID) [PMID 26344197]; POLR2A (BIND/BioGRID) [PMID 15899964, 26344197]; POLR2B (BioGRID) [PMID 26344197]; POLR2C (IntAct/BioGRID/HPRD) [PMID 16169070]; POLR2E (BioGRID) [PMID 26344197]; POLR3B (BioGRID) [PMID 26344197]; POLRMT (BIND) [PMID 16079853]; POU2F1 (BioGRID) [PMID 27465491]; POU5F1 (BioGRID) [PMID 21151833]; PPA1 (BioGRID) [PMID 35831314]; PPIE (BioGRID) [PMID 27684187]; PPP1CB (BioGRID) [PMID 22863883]; PPP2CA (IntAct/BioGRID) [PMID 28514442, 33961781]; PPP2R1A (BioGRID) [PMID 18172692]; PPP2R2B (IntAct) [PMID 19156129].